Organism: Homo sapiens
Source: Gene Ontology annotations
Aspect: biological process
Evidence codes: IEA electronic annotation; ISS sequence or structural similarity

Genes annotated directly (1):
- FYN (FYN proto-oncogene, Src family tyrosine kinase): involved in, IEA; ISS (occurs in cardiac muscle cell) PMID:27525436

GO term: response to singlet oxygen
Any process that results in a change in state or activity of a cell or an organism (in terms of movement, secretion, enzyme production, gene expression, etc.) as a result of a singlet oxygen stimulus. Singlet oxygen is a dioxygen (O2) molecule in which two 2p electrons have similar spin. Singlet oxygen is more highly reactive than the form in which these electrons are of opposite spin, and it is produced in mutant chloroplasts lacking carotenoids and by leukocytes during metabolic burst.
Identifier: GO:0000304
Parent terms: is a response to reactive oxygen species
